# mitochondrial glycyl-tRNA aminoacylation

Organism: Gallus gallus
Source: Gene Ontology annotations
Aspect: biological process
Evidence codes: IBA biological aspect of ancestor

The process of coupling glycine to glycyl-tRNA in a mitochondrion, catalyzed by glycyl-tRNA synthetase. In tRNA aminoacylation, the amino acid is first activated by linkage to AMP and then transferred to either the 2'- or the 3'-hydroxyl group of the 3'-adenosine residue of the tRNA.

Genes annotated directly (1):
- A0A8V1AAU9: involved in, IBA

Identifier: GO:0070150
Parent terms: is a glycyl-tRNA aminoacylation; is a tRNA aminoacylation for mitochondrial protein translation
